# Plk2

Organism: Mus musculus
Source: miEAA, NPInter mature

microRNAs (33):
mmu-miR-128-3p, mmu-miR-146a-5p, mmu-miR-146b-3p, mmu-miR-17-3p, mmu-miR-1894-3p, mmu-miR-191-3p, mmu-miR-1936, mmu-miR-1955-5p, mmu-miR-1966-5p, mmu-miR-207, mmu-miR-20a-3p, mmu-miR-20b-3p, mmu-miR-219a-5p, mmu-miR-21a-3p, mmu-miR-27a-3p, mmu-miR-27b-3p, mmu-miR-320-3p, mmu-miR-343, mmu-miR-421-3p, mmu-miR-6370, mmu-miR-6539, mmu-miR-676-3p, mmu-miR-680, mmu-miR-703, mmu-miR-707,
mmu-miR-710, mmu-miR-7220-3p, mmu-miR-759, mmu-miR-873a-5p, mmu-miR-875-3p, mmu-miR-881-3p, mmu-miR-883a-3p, mmu-miR-883b-3p
